GO term: DNA topoisomerase binding
Species: Gallus gallus
Database: Gene Ontology annotations
Description: Binding to a DNA topoisomerase.
Identifier: GO:0044547
Parent terms: is a enzyme binding
Aspect: molecular function
Evidence codes: IEA electronic annotation

Genes annotated directly (2):
- TOPORS (TOP1 binding arginine/serine rich protein): enables, IEA
- SRSF1 (serine and arginine rich splicing factor 1): enables, IEA
